Organism: Homo sapiens
Source: Enrichr library GTEx Tissues V8 2023
Set type: genes expressed above or below average in a tissue or tissue sample
Resource: https://gtexportal.org/home/

Up-regulated or higher (100):
- ACHE (acetylcholinesterase (Yt blood group))
- AIRE (autoimmune regulator)
- ASIC2 (acid sensing ion channel subunit 2)
- B3GAT2 (beta-1,3-glucuronyltransferase 2)
- B4GAT1 (beta-1,4-glucuronyltransferase 1)
- BTBD17 (BTB domain containing 17)
- C1QL1 (complement C1q like 1)
- CALB2 (calbindin 2)
- CALCR (calcitonin receptor)
- CALY (calcyon neuron specific vesicular protein)
- CAMK2N2 (calcium/calmodulin dependent protein kinase II inhibitor 2)
- CARTPT (CART prepropeptide)
- CENPVL2 (centromere protein V like 2)
- CENPVL3 (centromere protein V like 3)
- CNGB1 (cyclic nucleotide gated channel subunit beta 1)
- CTXN2 (cortexin 2)
- CXXC4 (CXXC finger protein 4)
- DBX2 (developing brain homeobox 2)
- DIRAS3 (DIRAS family GTPase 3)
- DLL3 (delta like canonical Notch ligand 3)
- DLX1 (distal-less homeobox 1)
- DNER (delta/notch like EGF repeat containing)
- DSCAM (DS cell adhesion molecule)
- ECE2 (endothelin converting enzyme 2)
- ERAS (ES cell expressed Ras)
- FBLL1 (fibrillarin like rRNA 2'-O-methyltransferase 1)
- FEZF1 (FEZ family zinc finger 1)
- FNDC9 (fibronectin type III domain containing 9)
- FOXB1 (forkhead box B1)
- GABRA3 (gamma-aminobutyric acid type A receptor subunit alpha3)
- GABRG3 (gamma-aminobutyric acid type A receptor subunit gamma3)
- GABRQ (gamma-aminobutyric acid type A receptor subunit theta)
- GFAP (glial fibrillary acidic protein)
- GRIK1 (glutamate ionotropic receptor kainate type subunit 1)
- GRIN2D (glutamate ionotropic receptor NMDA type subunit 2D)
- GRM7 (glutamate metabotropic receptor 7)
- GSX1 (GS homeobox 1)
- HAP1 (huntingtin associated protein 1)
- HCRT (hypocretin neuropeptide precursor)
- HES5 (hes family bHLH transcription factor 5)
- HMX1 (H6 family homeobox 1)
- INPP5F (inositol polyphosphate-5-phosphatase F)
- INSM2 (INSM transcriptional repressor 2)
- KCNIP1 (potassium voltage-gated channel interacting protein 1)
- KISS1R (KISS1 receptor)
- LHX5 (LIM homeobox 5)
- LRRC55 (leucine rich repeat containing 55)
- LUZP2 (leucine zipper protein 2)
- LY6H (lymphocyte antigen 6 family member H)
- MAGEL2 (MAGE family member L2)
- MC4R (melanocortin 4 receptor)
- NAP1L3 (nucleosome assembly protein 1 like 3)
- NAP1L5 (nucleosome assembly protein 1 like 5)
- NGB (neuroglobin)
- NPSR1 (neuropeptide S receptor 1)
- NPVF (neuropeptide VF precursor)
- OLIG1 (oligodendrocyte transcription factor 1)
- OTP (orthopedia homeobox)
- PABPC1L2A (poly(A) binding protein cytoplasmic 1 like 2A)
- PABPC1L2B (poly(A) binding protein cytoplasmic 1 like 2B)
- PCDH15 (protocadherin related 15)
- PCDH19 (protocadherin 19)
- PHYHIPL (phytanoyl-CoA 2-hydroxylase interacting protein like)
- PIRT (phosphoinositide interacting regulator of transient receptor potential channels)
- PLPP4 (phospholipid phosphatase 4)
- PNMA5 (PNMA family member 5)
- PODXL2 (podocalyxin like 2)
- PRDM12 (PR/SET domain 12)
- PRDM13 (PR/SET domain 13)
- RND2 (Rho family GTPase 2)
- RPE65 (retinoid isomerohydrolase RPE65)
- RTL1 (retrotransposon Gag like 1)
- RTP5 (receptor transporter protein 5 (putative))
- SCG2 (secretogranin II)
- SLC17A6 (solute carrier family 17 member 6)
- SLC22A17 (solute carrier family 22 member 17)
- SLC6A11 (solute carrier family 6 member 11)
- SMIM10L2B (small integral membrane protein 10 like 2B)
- SMIM17 (small integral membrane protein 17)
- SMIM18 (small integral membrane protein 18)
- SNCG (synuclein gamma)
- SOX1 (SRY-box transcription factor 1)
- SOX11 (SRY-box transcription factor 11)
- SYNGR3 (synaptogyrin 3)
- TACR3 (tachykinin receptor 3)
- TCEAL7 (transcription elongation factor A like 7)
- TMEM114 (transmembrane protein 114)
- TMEM196 (transmembrane protein 196)
- TMEM255A (transmembrane protein 255A)
- TMIE (transmembrane inner ear)
- TNR (tenascin R)
- TRH (thyrotropin releasing hormone)
- TUBB3 (tubulin beta 3 class III)
- VAT1L (vesicle amine transport 1 like)
- VGF (VGF nerve growth factor inducible)
- VSTM5 (V-set and transmembrane domain containing 5)
- VWC2L (von Willebrand factor C domain containing 2 like)
- ZBTB8B (zinc finger and BTB domain containing 8B)
- ZCCHC12 (zinc finger CCHC-type containing 12)
- ZDHHC22 (zDHHC palmitoyltransferase 22)

Set: Brain - Hypothalamus Female 50-59
